Organism: Homo sapiens
Source: miEAA, miRTarBase mature

microRNAs (11):
hsa-miR-425-5p, hsa-miR-215-5p, hsa-miR-24-3p, hsa-miR-130b-3p, hsa-miR-615-3p, hsa-miR-19b-3p, hsa-miR-192-5p, hsa-miR-222-3p, hsa-miR-484, hsa-miR-505-3p, hsa-miR-935

microRNA set: THOP1
